# SERP1

Organism: Homo sapiens
Source: miEAA, NPInter mature

microRNAs (88):
- hsa-miR-1-3p
- hsa-miR-106a-3p
- hsa-miR-106b-3p
- hsa-miR-10a-3p
- hsa-miR-10b-3p
- hsa-miR-1182
- hsa-miR-1206
- hsa-miR-124-3p
- hsa-miR-129-2-3p
- hsa-miR-129-5p
- hsa-miR-1298-5p
- hsa-miR-137-3p
- hsa-miR-138-1-3p
- hsa-miR-140-3p
- hsa-miR-148b-3p
- hsa-miR-149-3p
- hsa-miR-17-3p
- hsa-miR-183-3p
- hsa-miR-186-3p
- hsa-miR-193b-3p
- hsa-miR-200a-3p
- hsa-miR-200b-3p
- hsa-miR-206
- hsa-miR-208a-3p
- hsa-miR-208b-3p
- hsa-miR-20a-3p
- hsa-miR-20b-3p
- hsa-miR-218-1-3p
- hsa-miR-223-3p
- hsa-miR-224-5p
- hsa-miR-299-3p
- hsa-miR-302a-3p
- hsa-miR-302b-3p
- hsa-miR-302c-3p
- hsa-miR-302d-3p
- hsa-miR-302e
- hsa-miR-302f
- hsa-miR-3064-3p
- hsa-miR-3169
- hsa-miR-3187-3p
- hsa-miR-326
- hsa-miR-330-3p
- hsa-miR-339-5p
- hsa-miR-367-3p
- hsa-miR-372-3p
- hsa-miR-373-3p
- hsa-miR-379-3p
- hsa-miR-411-3p
- hsa-miR-421
- hsa-miR-4282
- hsa-miR-4299
- hsa-miR-4314
- hsa-miR-4318
- hsa-miR-450b-3p
- hsa-miR-455-3p
- hsa-miR-493-3p
- hsa-miR-493-5p
- hsa-miR-495-3p
- hsa-miR-497-3p
- hsa-miR-499a-3p
- hsa-miR-502-3p
- hsa-miR-506-3p
- hsa-miR-513a-3p
- hsa-miR-519d-3p
- hsa-miR-520a-3p
- hsa-miR-520b-3p
- hsa-miR-520c-3p
- hsa-miR-520d-3p
- hsa-miR-520e-3p
- hsa-miR-526b-3p
- hsa-miR-548f-3p
- hsa-miR-548q
- hsa-miR-548t-5p
- hsa-miR-550a-5p
- hsa-miR-551b-3p
- hsa-miR-570-3p
- hsa-miR-590-3p
- hsa-miR-609
- hsa-miR-613
- hsa-miR-6504-3p
- hsa-miR-654-3p
- hsa-miR-664a-3p
- hsa-miR-670-3p
- hsa-miR-7-2-3p
- hsa-miR-7153-5p
- hsa-miR-744-3p
- hsa-miR-890
- hsa-miR-93-3p
